Organism: Homo sapiens
Source: miEAA, miRTarBase mature

microRNAs (26):
hsa-miR-143-5p, hsa-miR-744-3p, hsa-miR-92b-3p, hsa-miR-5698, hsa-miR-4423-5p, hsa-miR-4660, hsa-miR-6736-3p, hsa-miR-3652, hsa-miR-6501-5p, hsa-miR-4418, hsa-miR-3135b, hsa-miR-6499-3p, hsa-let-7b-5p, hsa-miR-1184, hsa-miR-509-3-5p, hsa-miR-504-3p, hsa-miR-122-5p, hsa-miR-6787-3p, hsa-miR-509-5p, hsa-miR-425-3p, hsa-miR-216a-5p, hsa-miR-5047, hsa-miR-4430, hsa-miR-1301-3p, hsa-miR-6890-3p,
hsa-miR-1304-3p

microRNA set: XPO5
